Factor: CEBPB (CCAAT enhancer binding protein beta) (part 6 of 13)
Species: Homo sapiens
Database: GTRD 20.06
Method: at least one ChIP-seq meta-cluster of the factor in the promoter, -1000 to +100 bp from the transcription start site

Bound genes, continued:
ENSG00000254262, ENSG00000254270, ENSG00000254271, ENSG00000254272, ENSG00000254274, ENSG00000254275, ENSG00000254286, ENSG00000254294, ENSG00000254297, ENSG00000254305, ENSG00000254310, ENSG00000254331, ENSG00000254333, ENSG00000254344, ENSG00000254352, ENSG00000254358, ENSG00000254363, ENSG00000254367, ENSG00000254376, ENSG00000254388, ENSG00000254399, ENSG00000254412, ENSG00000254418, ENSG00000254433, ENSG00000254436,
ENSG00000254450, ENSG00000254453, ENSG00000254454, ENSG00000254455, ENSG00000254456, ENSG00000254457, ENSG00000254467, ENSG00000254483, ENSG00000254487, ENSG00000254497, ENSG00000254498, ENSG00000254500, ENSG00000254502, ENSG00000254509, ENSG00000254517, ENSG00000254522, ENSG00000254527, ENSG00000254536, ENSG00000254552, ENSG00000254554, ENSG00000254564, ENSG00000254569, ENSG00000254572, ENSG00000254584, ENSG00000254591,
ENSG00000254593, ENSG00000254607, ENSG00000254610, ENSG00000254621, ENSG00000254638, ENSG00000254644, ENSG00000254670, ENSG00000254678, ENSG00000254687, ENSG00000254692, ENSG00000254696, ENSG00000254699, ENSG00000254702, ENSG00000254706, ENSG00000254712, ENSG00000254719, ENSG00000254727, ENSG00000254730, ENSG00000254732, ENSG00000254733, ENSG00000254762, ENSG00000254779, ENSG00000254780, ENSG00000254786, ENSG00000254791,
ENSG00000254800, ENSG00000254811, ENSG00000254816, ENSG00000254828, ENSG00000254842, ENSG00000254843, ENSG00000254850, ENSG00000254853, ENSG00000254854, ENSG00000254860, ENSG00000254871, ENSG00000254879, ENSG00000254890, ENSG00000254892, ENSG00000254894, ENSG00000254906, ENSG00000254914, ENSG00000254915, ENSG00000254929, ENSG00000254974, ENSG00000254979, ENSG00000254985, ENSG00000255001, ENSG00000255007, ENSG00000255016,
ENSG00000255033, ENSG00000255035, ENSG00000255039, ENSG00000255045, ENSG00000255050, ENSG00000255051, ENSG00000255054, ENSG00000255059, ENSG00000255063, ENSG00000255065, ENSG00000255073, ENSG00000255104, ENSG00000255105, ENSG00000255109, ENSG00000255111, ENSG00000255113, ENSG00000255121, ENSG00000255122, ENSG00000255136, ENSG00000255139, ENSG00000255144, ENSG00000255146, ENSG00000255149, ENSG00000255155, ENSG00000255159,
ENSG00000255161, ENSG00000255174, ENSG00000255182, ENSG00000255187, ENSG00000255188, ENSG00000255198, ENSG00000255200, ENSG00000255204, ENSG00000255207, ENSG00000255213, ENSG00000255221, ENSG00000255222, ENSG00000255227, ENSG00000255232, ENSG00000255234, ENSG00000255236, ENSG00000255253, ENSG00000255254, ENSG00000255265, ENSG00000255267, ENSG00000255268, ENSG00000255286, ENSG00000255292, ENSG00000255294, ENSG00000255299,
ENSG00000255300, ENSG00000255308, ENSG00000255311, ENSG00000255315, ENSG00000255326, ENSG00000255330, ENSG00000255336, ENSG00000255339, ENSG00000255356, ENSG00000255358, ENSG00000255371, ENSG00000255390, ENSG00000255396, ENSG00000255397, ENSG00000255400, ENSG00000255403, ENSG00000255409, ENSG00000255418, ENSG00000255427, ENSG00000255432, ENSG00000255439, ENSG00000255443, ENSG00000255463, ENSG00000255465, ENSG00000255469,
ENSG00000255471, ENSG00000255489, ENSG00000255507, ENSG00000255508, ENSG00000255513, ENSG00000255517, ENSG00000255519, ENSG00000255527, ENSG00000255533, ENSG00000255539, ENSG00000255546, ENSG00000255547, ENSG00000255550, ENSG00000255563, ENSG00000255568, ENSG00000255581, ENSG00000255583, ENSG00000255585, ENSG00000255595, ENSG00000255606, ENSG00000255639, ENSG00000255641, ENSG00000255663, ENSG00000255725, ENSG00000255727,
ENSG00000255730, ENSG00000255760, ENSG00000255776, ENSG00000255790, ENSG00000255819, ENSG00000255823, ENSG00000255835, ENSG00000255872, ENSG00000255875, ENSG00000255885, ENSG00000255899, ENSG00000255900, ENSG00000255910, ENSG00000255921, ENSG00000255933, ENSG00000255958, ENSG00000255960, ENSG00000255966, ENSG00000255968, ENSG00000255972, ENSG00000255973, ENSG00000255977, ENSG00000255992, ENSG00000256004, ENSG00000256007,
ENSG00000256028, ENSG00000256030, ENSG00000256073, ENSG00000256077, ENSG00000256083, ENSG00000256098, ENSG00000256100, ENSG00000256128, ENSG00000256151, ENSG00000256155, ENSG00000256159, ENSG00000256164, ENSG00000256171, ENSG00000256189, ENSG00000256196, ENSG00000256206, ENSG00000256262, ENSG00000256282, ENSG00000256287, ENSG00000256292, ENSG00000256343, ENSG00000256347, ENSG00000256349, ENSG00000256351, ENSG00000256353,
ENSG00000256372, ENSG00000256377, ENSG00000256378, ENSG00000256379, ENSG00000256385, ENSG00000256393, ENSG00000256417, ENSG00000256448, ENSG00000256499, ENSG00000256500, ENSG00000256514, ENSG00000256540, ENSG00000256552, ENSG00000256566, ENSG00000256589, ENSG00000256591, ENSG00000256594, ENSG00000256627, ENSG00000256630, ENSG00000256632, ENSG00000256633, ENSG00000256637, ENSG00000256640, ENSG00000256643, ENSG00000256646,
ENSG00000256663, ENSG00000256664, ENSG00000256708, ENSG00000256709, ENSG00000256717, ENSG00000256720, ENSG00000256721, ENSG00000256725, ENSG00000256742, ENSG00000256745, ENSG00000256763, ENSG00000256769, ENSG00000256774, ENSG00000256799, ENSG00000256803, ENSG00000256810, ENSG00000256825, ENSG00000256826, ENSG00000256837, ENSG00000256843, ENSG00000256861, ENSG00000256892, ENSG00000256898, ENSG00000256948, ENSG00000256950,
ENSG00000256953, ENSG00000256963, ENSG00000256966, ENSG00000256968, ENSG00000256975, ENSG00000256982, ENSG00000256984, ENSG00000256987, ENSG00000257005, ENSG00000257012, ENSG00000257052, ENSG00000257062, ENSG00000257065, ENSG00000257097, ENSG00000257119, ENSG00000257126, ENSG00000257129, ENSG00000257135, ENSG00000257137, ENSG00000257139, ENSG00000257146, ENSG00000257155, ENSG00000257157, ENSG00000257193, ENSG00000257221,
ENSG00000257228, ENSG00000257230, ENSG00000257252, ENSG00000257287, ENSG00000257289, ENSG00000257296, ENSG00000257303, ENSG00000257319, ENSG00000257327, ENSG00000257336, ENSG00000257345, ENSG00000257355, ENSG00000257379, ENSG00000257390, ENSG00000257404, ENSG00000257407, ENSG00000257408, ENSG00000257433, ENSG00000257465, ENSG00000257476, ENSG00000257488, ENSG00000257489, ENSG00000257497, ENSG00000257503, ENSG00000257507,
ENSG00000257512, ENSG00000257514, ENSG00000257523, ENSG00000257526, ENSG00000257531, ENSG00000257545, ENSG00000257599, ENSG00000257624, ENSG00000257649, ENSG00000257666, ENSG00000257674, ENSG00000257681, ENSG00000257683, ENSG00000257718, ENSG00000257720, ENSG00000257730, ENSG00000257773, ENSG00000257800, ENSG00000257808, ENSG00000257818, ENSG00000257830, ENSG00000257839, ENSG00000257852, ENSG00000257878, ENSG00000257894,
ENSG00000257896, ENSG00000257897, ENSG00000257905, ENSG00000257912, ENSG00000257920, ENSG00000257921, ENSG00000257951, ENSG00000257953, ENSG00000257954, ENSG00000257966, ENSG00000257986, ENSG00000257991, ENSG00000257994, ENSG00000257998, ENSG00000258012, ENSG00000258017, ENSG00000258026, ENSG00000258051, ENSG00000258052, ENSG00000258064, ENSG00000258071, ENSG00000258072, ENSG00000258073, ENSG00000258074, ENSG00000258077,
ENSG00000258082, ENSG00000258101, ENSG00000258114, ENSG00000258120, ENSG00000258125, ENSG00000258128, ENSG00000258142, ENSG00000258153, ENSG00000258154, ENSG00000258168, ENSG00000258173, ENSG00000258179, ENSG00000258184, ENSG00000258186, ENSG00000258193, ENSG00000258197, ENSG00000258202, ENSG00000258205, ENSG00000258215, ENSG00000258224, ENSG00000258230, ENSG00000258256, ENSG00000258271, ENSG00000258282, ENSG00000258284,
ENSG00000258285, ENSG00000258311, ENSG00000258325, ENSG00000258336, ENSG00000258352, ENSG00000258357, ENSG00000258359, ENSG00000258375, ENSG00000258376, ENSG00000258384, ENSG00000258392, ENSG00000258402, ENSG00000258404, ENSG00000258406, ENSG00000258411, ENSG00000258417, ENSG00000258440, ENSG00000258446, ENSG00000258457, ENSG00000258461, ENSG00000258465, ENSG00000258469, ENSG00000258474, ENSG00000258476, ENSG00000258487,
ENSG00000258500, ENSG00000258503, ENSG00000258504, ENSG00000258506, ENSG00000258509, ENSG00000258511, ENSG00000258529, ENSG00000258539, ENSG00000258542, ENSG00000258544, ENSG00000258556, ENSG00000258563, ENSG00000258565, ENSG00000258569, ENSG00000258581, ENSG00000258590, ENSG00000258591, ENSG00000258599, ENSG00000258605, ENSG00000258611, ENSG00000258620, ENSG00000258622, ENSG00000258623, ENSG00000258626, ENSG00000258633,
ENSG00000258638, ENSG00000258648, ENSG00000258653, ENSG00000258655, ENSG00000258656, ENSG00000258657, ENSG00000258666, ENSG00000258674, ENSG00000258677, ENSG00000258685, ENSG00000258689, ENSG00000258690, ENSG00000258691, ENSG00000258704, ENSG00000258706, ENSG00000258711, ENSG00000258718, ENSG00000258726, ENSG00000258728, ENSG00000258732, ENSG00000258741, ENSG00000258744, ENSG00000258752, ENSG00000258754, ENSG00000258765,
ENSG00000258769, ENSG00000258773, ENSG00000258774, ENSG00000258777, ENSG00000258782, ENSG00000258790, ENSG00000258793, ENSG00000258806, ENSG00000258810, ENSG00000258813, ENSG00000258815, ENSG00000258825, ENSG00000258851, ENSG00000258856, ENSG00000258863, ENSG00000258864, ENSG00000258881, ENSG00000258892, ENSG00000258895, ENSG00000258897, ENSG00000258917, ENSG00000258923, ENSG00000258924, ENSG00000258941, ENSG00000258948,
ENSG00000258955, ENSG00000258957, ENSG00000258959, ENSG00000258965, ENSG00000258967, ENSG00000258982, ENSG00000258989, ENSG00000258993, ENSG00000258998, ENSG00000258999, ENSG00000259003, ENSG00000259019, ENSG00000259020, ENSG00000259032, ENSG00000259033, ENSG00000259035, ENSG00000259039, ENSG00000259047, ENSG00000259051, ENSG00000259053, ENSG00000259054, ENSG00000259060, ENSG00000259066, ENSG00000259068, ENSG00000259078,
ENSG00000259079, ENSG00000259080, ENSG00000259084, ENSG00000259088, ENSG00000259094, ENSG00000259100, ENSG00000259108, ENSG00000259109, ENSG00000259121, ENSG00000259122, ENSG00000259130, ENSG00000259132, ENSG00000259136, ENSG00000259142, ENSG00000259155, ENSG00000259157, ENSG00000259160, ENSG00000259164, ENSG00000259171, ENSG00000259180, ENSG00000259191, ENSG00000259192, ENSG00000259205, ENSG00000259215, ENSG00000259221,
ENSG00000259231, ENSG00000259235, ENSG00000259238, ENSG00000259239, ENSG00000259241, ENSG00000259242, ENSG00000259250, ENSG00000259251, ENSG00000259258, ENSG00000259259, ENSG00000259265, ENSG00000259269, ENSG00000259275, ENSG00000259287, ENSG00000259288, ENSG00000259300, ENSG00000259304, ENSG00000259308, ENSG00000259315, ENSG00000259316, ENSG00000259318, ENSG00000259319, ENSG00000259320, ENSG00000259322, ENSG00000259334,
ENSG00000259337, ENSG00000259338, ENSG00000259342, ENSG00000259347, ENSG00000259349, ENSG00000259350, ENSG00000259354, ENSG00000259357, ENSG00000259363, ENSG00000259369, ENSG00000259370, ENSG00000259372, ENSG00000259375, ENSG00000259378, ENSG00000259380, ENSG00000259389, ENSG00000259397, ENSG00000259404, ENSG00000259409, ENSG00000259416, ENSG00000259418, ENSG00000259424, ENSG00000259425, ENSG00000259430, ENSG00000259440,
ENSG00000259466, ENSG00000259467, ENSG00000259477, ENSG00000259496, ENSG00000259513, ENSG00000259521, ENSG00000259522, ENSG00000259544, ENSG00000259545, ENSG00000259557, ENSG00000259558, ENSG00000259562, ENSG00000259577, ENSG00000259580, ENSG00000259581, ENSG00000259585, ENSG00000259586, ENSG00000259589, ENSG00000259591, ENSG00000259595, ENSG00000259602, ENSG00000259609, ENSG00000259619, ENSG00000259621, ENSG00000259635,
ENSG00000259637, ENSG00000259641, ENSG00000259642, ENSG00000259657, ENSG00000259661, ENSG00000259664, ENSG00000259669, ENSG00000259677, ENSG00000259685, ENSG00000259687, ENSG00000259699, ENSG00000259700, ENSG00000259702, ENSG00000259709, ENSG00000259712, ENSG00000259717, ENSG00000259720, ENSG00000259738, ENSG00000259747, ENSG00000259753, ENSG00000259763, ENSG00000259773, ENSG00000259784, ENSG00000259786, ENSG00000259788,
ENSG00000259815, ENSG00000259821, ENSG00000259826, ENSG00000259827, ENSG00000259839, ENSG00000259843, ENSG00000259844, ENSG00000259845, ENSG00000259846, ENSG00000259848, ENSG00000259854, ENSG00000259856, ENSG00000259859, ENSG00000259867, ENSG00000259874, ENSG00000259897, ENSG00000259905, ENSG00000259917, ENSG00000259924, ENSG00000259929, ENSG00000259943, ENSG00000259953, ENSG00000260000, ENSG00000260007, ENSG00000260018,
ENSG00000260051, ENSG00000260057, ENSG00000260068, ENSG00000260081, ENSG00000260093, ENSG00000260101, ENSG00000260103, ENSG00000260104, ENSG00000260123, ENSG00000260148, ENSG00000260156, ENSG00000260159, ENSG00000260170, ENSG00000260173, ENSG00000260186, ENSG00000260209, ENSG00000260213, ENSG00000260219, ENSG00000260232, ENSG00000260233, ENSG00000260249, ENSG00000260265, ENSG00000260274, ENSG00000260281, ENSG00000260282,
ENSG00000260285, ENSG00000260317, ENSG00000260328, ENSG00000260342, ENSG00000260350, ENSG00000260352, ENSG00000260357, ENSG00000260404, ENSG00000260405, ENSG00000260420, ENSG00000260430, ENSG00000260441, ENSG00000260443, ENSG00000260450, ENSG00000260451, ENSG00000260472, ENSG00000260475, ENSG00000260479, ENSG00000260493, ENSG00000260498, ENSG00000260518, ENSG00000260519, ENSG00000260526, ENSG00000260537, ENSG00000260549,
ENSG00000260565, ENSG00000260572, ENSG00000260576, ENSG00000260584, ENSG00000260590, ENSG00000260602, ENSG00000260608, ENSG00000260618, ENSG00000260622, ENSG00000260650, ENSG00000260657, ENSG00000260669, ENSG00000260674, ENSG00000260685, ENSG00000260690, ENSG00000260702, ENSG00000260706, ENSG00000260714, ENSG00000260726, ENSG00000260729, ENSG00000260735, ENSG00000260742, ENSG00000260746, ENSG00000260762, ENSG00000260765,
ENSG00000260774, ENSG00000260778, ENSG00000260797, ENSG00000260803, ENSG00000260806, ENSG00000260812, ENSG00000260815, ENSG00000260818, ENSG00000260828, ENSG00000260846, ENSG00000260848, ENSG00000260851, ENSG00000260860, ENSG00000260861, ENSG00000260870, ENSG00000260874, ENSG00000260887, ENSG00000260889, ENSG00000260892, ENSG00000260899, ENSG00000260905, ENSG00000260908, ENSG00000260909, ENSG00000260914, ENSG00000260924,
ENSG00000260927, ENSG00000260976, ENSG00000260990, ENSG00000260991, ENSG00000260992, ENSG00000261002, ENSG00000261017, ENSG00000261029, ENSG00000261057, ENSG00000261067, ENSG00000261071, ENSG00000261077, ENSG00000261080, ENSG00000261084, ENSG00000261092, ENSG00000261094, ENSG00000261144, ENSG00000261147, ENSG00000261178, ENSG00000261190, ENSG00000261202, ENSG00000261208, ENSG00000261215, ENSG00000261220, ENSG00000261227,
ENSG00000261232, ENSG00000261239, ENSG00000261242, ENSG00000261278, ENSG00000261295, ENSG00000261303, ENSG00000261313, ENSG00000261315, ENSG00000261326, ENSG00000261348, ENSG00000261353, ENSG00000261416, ENSG00000261420, ENSG00000261423, ENSG00000261424, ENSG00000261427, ENSG00000261431, ENSG00000261439, ENSG00000261448, ENSG00000261457, ENSG00000261458, ENSG00000261459, ENSG00000261471, ENSG00000261485, ENSG00000261514,
ENSG00000261522, ENSG00000261548, ENSG00000261553, ENSG00000261575, ENSG00000261582, ENSG00000261604, ENSG00000261612, ENSG00000261628, ENSG00000261637, ENSG00000261645, ENSG00000261666, ENSG00000261672, ENSG00000261691, ENSG00000261702, ENSG00000261711, ENSG00000261714, ENSG00000261717, ENSG00000261725, ENSG00000261730, ENSG00000261759, ENSG00000261761, ENSG00000261804, ENSG00000261810, ENSG00000261823, ENSG00000261831,
ENSG00000261832, ENSG00000261863, ENSG00000261882, ENSG00000261884, ENSG00000261886, ENSG00000261970, ENSG00000262001, ENSG00000262048, ENSG00000262067, ENSG00000262096, ENSG00000262097, ENSG00000262099, ENSG00000262106, ENSG00000262140, ENSG00000262222, ENSG00000262271, ENSG00000262302, ENSG00000262304, ENSG00000262316, ENSG00000262352, ENSG00000262400, ENSG00000262408, ENSG00000262445, ENSG00000262470, ENSG00000262481,
ENSG00000262495, ENSG00000262526, ENSG00000262539, ENSG00000262560, ENSG00000262587, ENSG00000262619, ENSG00000262623, ENSG00000262633, ENSG00000262636, ENSG00000262651, ENSG00000262660, ENSG00000262691, ENSG00000262692, ENSG00000262703, ENSG00000262708, ENSG00000262728, ENSG00000262759, ENSG00000262772, ENSG00000262801, ENSG00000262803, ENSG00000262810, ENSG00000262831, ENSG00000262870, ENSG00000262879, ENSG00000262920,
ENSG00000262953, ENSG00000262959, ENSG00000262962, ENSG00000263013, ENSG00000263017, ENSG00000263020, ENSG00000263063, ENSG00000263082, ENSG00000263096, ENSG00000263125, ENSG00000263189, ENSG00000263199, ENSG00000263212, ENSG00000263219, ENSG00000263237, ENSG00000263293, ENSG00000263307, ENSG00000263312, ENSG00000263343, ENSG00000263366, ENSG00000263369, ENSG00000263370, ENSG00000263396, ENSG00000263450, ENSG00000263535,
ENSG00000263604, ENSG00000263620, ENSG00000263627, ENSG00000263648, ENSG00000263682, ENSG00000263684, ENSG00000263709, ENSG00000263748, ENSG00000263781, ENSG00000263787, ENSG00000263788, ENSG00000263798, ENSG00000263809, ENSG00000263829, ENSG00000263862, ENSG00000263870, ENSG00000263884, ENSG00000263887, ENSG00000263934, ENSG00000263958, ENSG00000263963, ENSG00000264057, ENSG00000264058, ENSG00000264061, ENSG00000264066,
ENSG00000264070, ENSG00000264093, ENSG00000264116, ENSG00000264150, ENSG00000264186, ENSG00000264187, ENSG00000264246, ENSG00000264281, ENSG00000264296, ENSG00000264300, ENSG00000264350, ENSG00000264373, ENSG00000264444, ENSG00000264458, ENSG00000264488, ENSG00000264503, ENSG00000264538, ENSG00000264545, ENSG00000264564, ENSG00000264575, ENSG00000264630, ENSG00000264644, ENSG00000264659, ENSG00000264662, ENSG00000264668,
ENSG00000264697, ENSG00000264699, ENSG00000264772, ENSG00000264845, ENSG00000264907, ENSG00000264914, ENSG00000264920, ENSG00000264930, ENSG00000264943, ENSG00000264958, ENSG00000265008, ENSG00000265099, ENSG00000265118, ENSG00000265125, ENSG00000265233, ENSG00000265257, ENSG00000265261, ENSG00000265262, ENSG00000265293, ENSG00000265313, ENSG00000265316, ENSG00000265342, ENSG00000265415, ENSG00000265428, ENSG00000265453,
ENSG00000265472, ENSG00000265545, ENSG00000265626, ENSG00000265690, ENSG00000265735, ENSG00000265743, ENSG00000265758, ENSG00000265794, ENSG00000265798, ENSG00000265799, ENSG00000265815, ENSG00000265818, ENSG00000265907, ENSG00000265936, ENSG00000265946, ENSG00000266003, ENSG00000266042, ENSG00000266048, ENSG00000266149, ENSG00000266179, ENSG00000266202, ENSG00000266227, ENSG00000266256, ENSG00000266270, ENSG00000266289,
ENSG00000266302, ENSG00000266304, ENSG00000266356, ENSG00000266373, ENSG00000266397, ENSG00000266416, ENSG00000266479, ENSG00000266501, ENSG00000266520, ENSG00000266527, ENSG00000266561, ENSG00000266604, ENSG00000266673, ENSG00000266707, ENSG00000266794, ENSG00000266806, ENSG00000266818, ENSG00000266820, ENSG00000266824, ENSG00000266844, ENSG00000266858, ENSG00000266865, ENSG00000266885, ENSG00000266899, ENSG00000266904,
ENSG00000266906, ENSG00000266907, ENSG00000266913, ENSG00000266932, ENSG00000266955, ENSG00000266959, ENSG00000266981, ENSG00000266984, ENSG00000266997, ENSG00000267001, ENSG00000267002, ENSG00000267005, ENSG00000267014, ENSG00000267022, ENSG00000267032, ENSG00000267059, ENSG00000267084, ENSG00000267097, ENSG00000267101, ENSG00000267102, ENSG00000267110, ENSG00000267120, ENSG00000267121, ENSG00000267135, ENSG00000267140,
ENSG00000267142, ENSG00000267144, ENSG00000267145, ENSG00000267146, ENSG00000267150, ENSG00000267154, ENSG00000267165, ENSG00000267168, ENSG00000267170, ENSG00000267174, ENSG00000267179, ENSG00000267180, ENSG00000267182, ENSG00000267185, ENSG00000267188, ENSG00000267199, ENSG00000267209, ENSG00000267228, ENSG00000267239, ENSG00000267261, ENSG00000267264, ENSG00000267265, ENSG00000267278, ENSG00000267280, ENSG00000267282,
ENSG00000267287, ENSG00000267299, ENSG00000267312, ENSG00000267314, ENSG00000267315, ENSG00000267317, ENSG00000267321, ENSG00000267322, ENSG00000267332, ENSG00000267333, ENSG00000267334, ENSG00000267335, ENSG00000267340, ENSG00000267348, ENSG00000267352, ENSG00000267355, ENSG00000267359, ENSG00000267360, ENSG00000267375, ENSG00000267376, ENSG00000267385, ENSG00000267395, ENSG00000267396, ENSG00000267400, ENSG00000267402,
ENSG00000267416, ENSG00000267422, ENSG00000267432, ENSG00000267446, ENSG00000267452, ENSG00000267456, ENSG00000267471, ENSG00000267475, ENSG00000267477, ENSG00000267480, ENSG00000267484, ENSG00000267486, ENSG00000267512, ENSG00000267517, ENSG00000267518, ENSG00000267519, ENSG00000267530, ENSG00000267532, ENSG00000267533, ENSG00000267557, ENSG00000267581, ENSG00000267582, ENSG00000267587, ENSG00000267590, ENSG00000267591,
ENSG00000267592, ENSG00000267595, ENSG00000267597, ENSG00000267598, ENSG00000267604, ENSG00000267618, ENSG00000267624, ENSG00000267630, ENSG00000267634, ENSG00000267640, ENSG00000267642, ENSG00000267652, ENSG00000267653, ENSG00000267656, ENSG00000267658, ENSG00000267661, ENSG00000267662, ENSG00000267676, ENSG00000267678, ENSG00000267681, ENSG00000267699, ENSG00000267708, ENSG00000267712, ENSG00000267716, ENSG00000267717,
ENSG00000267733, ENSG00000267737, ENSG00000267740, ENSG00000267741, ENSG00000267750, ENSG00000267751, ENSG00000267756, ENSG00000267764, ENSG00000267771, ENSG00000267775, ENSG00000267779, ENSG00000267827, ENSG00000267852, ENSG00000267858, ENSG00000267874, ENSG00000267924, ENSG00000267952, ENSG00000267986, ENSG00000267990, ENSG00000268015, ENSG00000268034, ENSG00000268061, ENSG00000268070, ENSG00000268088, ENSG00000268107,
ENSG00000268133, ENSG00000268140, ENSG00000268153, ENSG00000268157, ENSG00000268163, ENSG00000268173, ENSG00000268186, ENSG00000268222, ENSG00000268230, ENSG00000268266, ENSG00000268267, ENSG00000268272, ENSG00000268278, ENSG00000268279, ENSG00000268295, ENSG00000268326, ENSG00000268336, ENSG00000268357, ENSG00000268364, ENSG00000268379, ENSG00000268400, ENSG00000268438, ENSG00000268455, ENSG00000268461, ENSG00000268473,
ENSG00000268518, ENSG00000268543, ENSG00000268575, ENSG00000268669, ENSG00000268711, ENSG00000268729, ENSG00000268742, ENSG00000268744, ENSG00000268750, ENSG00000268754, ENSG00000268758, ENSG00000268784, ENSG00000268790, ENSG00000268804, ENSG00000268858, ENSG00000268869, ENSG00000268870, ENSG00000268879, ENSG00000268889, ENSG00000268903, ENSG00000268922, ENSG00000268975, ENSG00000268995, ENSG00000268997, ENSG00000269012,
ENSG00000269019, ENSG00000269021, ENSG00000269026, ENSG00000269028, ENSG00000269038, ENSG00000269054, ENSG00000269069, ENSG00000269082, ENSG00000269107, ENSG00000269110, ENSG00000269138, ENSG00000269145, ENSG00000269154, ENSG00000269181, ENSG00000269188, ENSG00000269243, ENSG00000269307, ENSG00000269352, ENSG00000269383, ENSG00000269388, ENSG00000269403, ENSG00000269458, ENSG00000269460, ENSG00000269473, ENSG00000269476,
ENSG00000269514, ENSG00000269519, ENSG00000269533, ENSG00000269546, ENSG00000269547, ENSG00000269549, ENSG00000269580, ENSG00000269588, ENSG00000269590, ENSG00000269637, ENSG00000269706, ENSG00000269721, ENSG00000269749, ENSG00000269755, ENSG00000269779, ENSG00000269787, ENSG00000269811, ENSG00000269837, ENSG00000269859, ENSG00000269885, ENSG00000269896, ENSG00000269921, ENSG00000269941, ENSG00000269945, ENSG00000269954,
ENSG00000269961, ENSG00000269966, ENSG00000269968, ENSG00000269998, ENSG00000270008, ENSG00000270024, ENSG00000270069, ENSG00000270084, ENSG00000270090, ENSG00000270110, ENSG00000270132, ENSG00000270149, ENSG00000270177, ENSG00000270188, ENSG00000270192, ENSG00000270202, ENSG00000270209, ENSG00000270223, ENSG00000270234, ENSG00000270248, ENSG00000270255, ENSG00000270259, ENSG00000270269, ENSG00000270282, ENSG00000270287,
ENSG00000270289, ENSG00000270299, ENSG00000270308, ENSG00000270316, ENSG00000270317, ENSG00000270321, ENSG00000270322, ENSG00000270330, ENSG00000270332, ENSG00000270342, ENSG00000270344, ENSG00000270352, ENSG00000270354, ENSG00000270367, ENSG00000270372, ENSG00000270394, ENSG00000270400, ENSG00000270412, ENSG00000270419, ENSG00000270422, ENSG00000270427, ENSG00000270433, ENSG00000270437, ENSG00000270447, ENSG00000270469,
ENSG00000270500, ENSG00000270513, ENSG00000270533, ENSG00000270542, ENSG00000270555, ENSG00000270562, ENSG00000270569, ENSG00000270584, ENSG00000270587, ENSG00000270591, ENSG00000270604, ENSG00000270605, ENSG00000270607, ENSG00000270611, ENSG00000270612, ENSG00000270618, ENSG00000270619, ENSG00000270623, ENSG00000270627, ENSG00000270632, ENSG00000270652, ENSG00000270655, ENSG00000270665, ENSG00000270673, ENSG00000270681,
ENSG00000270689, ENSG00000270691, ENSG00000270699, ENSG00000270701, ENSG00000270702, ENSG00000270705, ENSG00000270714, ENSG00000270718, ENSG00000270719, ENSG00000270729, ENSG00000270748, ENSG00000270761, ENSG00000270764, ENSG00000270775, ENSG00000270778, ENSG00000270780, ENSG00000270781, ENSG00000270782, ENSG00000270790, ENSG00000270802, ENSG00000270808, ENSG00000270811, ENSG00000270812, ENSG00000270814, ENSG00000270822,
ENSG00000270839, ENSG00000270842, ENSG00000270859, ENSG00000270865, ENSG00000270866, ENSG00000270870, ENSG00000270874, ENSG00000270876, ENSG00000270889, ENSG00000270891, ENSG00000270892, ENSG00000270896, ENSG00000270915, ENSG00000270924, ENSG00000270926, ENSG00000270954, ENSG00000270960, ENSG00000270969, ENSG00000270980, ENSG00000270983, ENSG00000270997, ENSG00000271018, ENSG00000271027, ENSG00000271029, ENSG00000271040,
ENSG00000271048, ENSG00000271049, ENSG00000271057, ENSG00000271064, ENSG00000271075, ENSG00000271086, ENSG00000271094, ENSG00000271099, ENSG00000271100, ENSG00000271109, ENSG00000271114, ENSG00000271115, ENSG00000271119, ENSG00000271150, ENSG00000271157, ENSG00000271173, ENSG00000271177, ENSG00000271180, ENSG00000271187, ENSG00000271190, ENSG00000271198, ENSG00000271216, ENSG00000271219, ENSG00000271220, ENSG00000271230,
ENSG00000271232, ENSG00000271250, ENSG00000271257, ENSG00000271264, ENSG00000271269, ENSG00000271284, ENSG00000271298, ENSG00000271299, ENSG00000271302, ENSG00000271330, ENSG00000271343, ENSG00000271350, ENSG00000271358, ENSG00000271361, ENSG00000271365, ENSG00000271370, ENSG00000271377, ENSG00000271380, ENSG00000271395, ENSG00000271397, ENSG00000271404, ENSG00000271414, ENSG00000271430, ENSG00000271443, ENSG00000271455
